Organism: Homo sapiens
Source: Alliance of Genome Resources disease annotations
Evidence codes: IAGP association of genotype and phenotype

Associated genes (1):
- ABCA5 (ATP binding cassette subfamily A member 5): implicated, IAGP

Further genes annotated to more specific terms (22):
- SMARCD3 (SWI/SNF related BAF chromatin remodeling complex subunit D3)
- ARID2 (AT-rich interaction domain 2)
- SMARCC1 (SWI/SNF related BAF chromatin remodeling complex subunit C1)
- PHF10 (PHD finger protein 10)
- SMARCD1 (SWI/SNF related BAF chromatin remodeling complex subunit D1)
- PNPLA6 (patatin like domain 6, lysophospholipase)
- KCNJ8 (potassium inwardly rectifying channel subfamily J member 8)
- ABCC9 (ATP binding cassette subfamily C member 9)
- SMARCC2 (SWI/SNF related BAF chromatin remodeling complex subunit C2)
- DPF2 (double PHD fingers 2)
- ARID1B (AT-rich interaction domain 1B)
- SMARCE1 (SWI/SNF related BAF chromatin remodeling complex subunit E1)
- TWIST2 (twist family bHLH transcription factor 2)
- ARID1A (AT-rich interaction domain 1A)
- BICRA (BRD4 interacting chromatin remodeling complex associated protein)
- SMARCD2 (SWI/SNF related BAF chromatin remodeling complex subunit D2)
- SMARCA4 (SWI/SNF related BAF chromatin remodeling complex subunit ATPase 4)
- SMARCB1 (SWI/SNF related BAF chromatin remodeling complex subunit B1)
- SOX4 (SRY-box transcription factor 4)
- SLC25A24 (solute carrier family 25 member 24)
- PNPLA7 (patatin like domain 7, lysophospholipase)
- SOX11 (SRY-box transcription factor 11)

Disease: hypertrichosis
A hair disease characterized by hair growth that is abnormal in quantity or location.
Identifier: DOID:420
Synonyms: hypertrichoses
Parent terms: is a hair disease
Child terms with annotated genes: Fontaine progeroid syndrome (1); Barber-Say syndrome (1); hypertrichotic osteochondrodysplasia Cantu type (2); Oliver-McFarlane syndrome (2); Coffin-Siris syndrome (16)
